Organism: Homo sapiens
Source: Gene Ontology annotations
Aspect: molecular function
Evidence codes: EXP inferred from experiment; IEA electronic annotation

Genes annotated directly (1):
- GARS1 (glycyl-tRNA synthetase 1): enables, EXP PMID:19710017; IEA

GO term: ATP:ATP adenylyltransferase activity
Catalysis of the reaction: 2 ATP + H+ = diphosphate + P(1),P(4)-bis(5'-adenosyl)tetraphosphate.
Identifier: GO:0141192
Parent terms: is a adenylyltransferase activity
